# Constitutional mismatch repair deficiency syndrome ORPHA:252202

Organism: Homo sapiens
Source: Enrichr library Orphanet Augmented 2021
Set type: genes associated with a disease
Resource: http://www.orphadata.org/

Genes (102):
- ANAPC1 (anaphase promoting complex subunit 1)
- ARHGAP11A (Rho GTPase activating protein 11A)
- ASPM (assembly factor for spindle microtubules)
- ATAD2 (ATPase family AAA domain containing 2)
- BLM (BLM RecQ like helicase)
- BRCA1 (BRCA1 DNA repair associated)
- BRIP1 (BRCA1 interacting DNA helicase 1)
- BUB1 (BUB1 mitotic checkpoint serine/threonine kinase)
- BUB1B (BUB1 mitotic checkpoint serine/threonine kinase B)
- C5orf34 (chromosome 5 open reading frame 34)
- CCDC138 (coiled-coil domain containing 138)
- CCNA2 (cyclin A2)
- CCT2 (chaperonin containing TCP1 subunit 2)
- CDC6 (cell division cycle 6)
- CDC7 (cell division cycle 7)
- CENPF (centromere protein F)
- CENPI (centromere protein I)
- CHEK1 (checkpoint kinase 1)
- CIP2A (cellular inhibitor of PP2A)
- CKAP2 (cytoskeleton associated protein 2)
- CKAP5 (cytoskeleton associated protein 5)
- CSE1L (chromosome segregation 1 like)
- DLGAP5 (DLG associated protein 5)
- DNA2 (DNA replication helicase/nuclease 2)
- DSCC1 (DNA replication and sister chromatid cohesion 1)
- ECT2 (epithelial cell transforming 2)
- ERCC6L (ERCC excision repair 6 like DNA helicase)
- EXO1 (exonuclease 1)
- FANCB (FA complementation group B)
- FANCI (FA complementation group I)
- FANCM (FA complementation group M)
- FBXO5 (F-box protein 5)
- FIGNL1 (fidgetin like 1)
- FUBP1 (far upstream element binding protein 1)
- GEMIN5 (gem nuclear organelle associated protein 5)
- GMPS (guanosine monophosphate synthase)
- GSTCD (glutathione S-transferase C-terminal domain containing)
- HEATR1 (HEAT repeat containing 1)
- HELLS (helicase, lymphoid specific)
- INTS7 (integrator complex subunit 7)
- KIF11 (kinesin family member 11)
- KIF15 (kinesin family member 15)
- KIF18A (kinesin family member 18A)
- KNTC1 (kinetochore associated 1)
- LIN9 (lin-9 DREAM MuvB core complex component)
- LRPPRC (leucine rich pentatricopeptide repeat containing)
- MCM10 (minichromosome maintenance 10 replication initiation factor)
- MCM3 (minichromosome maintenance complex component 3)
- MCM4 (minichromosome maintenance complex component 4)
- MCM6 (minichromosome maintenance complex component 6)
- MCM8 (minichromosome maintenance 8 homologous recombination repair factor)
- MLH1 (mutL homolog 1)
- MSH2 (mutS homolog 2)
- MSH6 (mutS homolog 6)
- MTBP (MDM2 binding protein)
- NCAPD3 (non-SMC condensin II complex subunit D3)
- NCAPG (non-SMC condensin I complex subunit G)
- NCAPG2 (non-SMC condensin II complex subunit G2)
- NDC1 (NDC1 transmembrane nucleoporin)
- NPM1 (nucleophosmin 1)
- NUF2 (NUF2 component of NDC80 kinetochore complex)
- NUP107 (nucleoporin 107)
- NUP155 (nucleoporin 155)
- NUP160 (nucleoporin 160)
- NUP205 (nucleoporin 205)
- ORC1 (origin recognition complex subunit 1)
- PAICS (phosphoribosylaminoimidazole carboxylase and phosphoribosylaminoimidazolesuccinocarboxamide synthase)
- PALB2 (partner and localizer of BRCA2)
- PARPBP (PARP1 binding protein)
- PHF6 (PHD finger protein 6)
- PLK4 (polo like kinase 4)
- PMS2 (PMS1 homolog 2, mismatch repair system component)
- POLA1 (DNA polymerase alpha 1, catalytic subunit)
- POLE2 (DNA polymerase epsilon 2, accessory subunit)
- POLQ (DNA polymerase theta)
- PPAT (phosphoribosyl pyrophosphate amidotransferase)
- PRC1 (protein regulator of cytokinesis 1)
- PRIM1 (DNA primase subunit 1)
- PRKDC (protein kinase, DNA-activated, catalytic subunit)
- PUS7 (pseudouridine synthase 7)
- RACGAP1 (Rac GTPase activating protein 1)
- RAD18 (RAD18 E3 ubiquitin protein ligase)
- RAD54B (RAD54 homolog B)
- RFC3 (replication factor C subunit 3)
- RFC4 (replication factor C subunit 4)
- RRM1 (ribonucleotide reductase catalytic subunit M1)
- SASS6 (SAS-6 centriolar assembly protein)
- SMC2 (structural maintenance of chromosomes 2)
- SMC3 (structural maintenance of chromosomes 3)
- SMC4 (structural maintenance of chromosomes 4)
- SPDL1 (spindle apparatus coiled-coil protein 1)
- SUPT16H (SPT16 homolog, facilitates chromatin remodeling subunit)
- SUV39H2 (SUV39H2 histone lysine methyltransferase)
- TICRR (TOPBP1 interacting checkpoint and replication regulator)
- TMPO (thymopoietin)
- TOPBP1 (DNA topoisomerase II binding protein 1)
- TTK (TTK protein kinase)
- UTP20 (UTP20 small subunit processome component)
- WDHD1 (WD repeat and HMG-box DNA binding protein 1)
- WDR3 (WD repeat domain 3)
- XRCC5 (X-ray repair cross complementing 5)
- ZWILCH (zwilch kinetochore protein)
